Set: Lipocalin family conserved site
Species: Homo sapiens
Database: Harmonizome dataset InterPro Predicted Protein Domain Annotations
Link: https://www.ebi.ac.uk/interpro/entry/IPR022272
Set type: protein domain
Association: protein-protein domain associations by sequence similarity to domain signatures
Measurement: association by computational motif search

Genes (12):
- AMBP (alpha-1-microglobulin/bikunin precursor)
- LCN15 (lipocalin 15)
- LCN9 (lipocalin 9)
- APOD (apolipoprotein D)
- LCN6 (lipocalin 6)
- PTGDS (prostaglandin D2 synthase)
- RBP4 (retinol binding protein 4)
- PAEP (progestagen associated endometrial protein)
- SLC27A4 (solute carrier family 27 member 4)
- C8G (complement C8 gamma chain)
- LCN2 (lipocalin 2)
- LCN10 (lipocalin 10)
